Factor: MEIS1 (Meis homeobox 1)
Organism: Homo sapiens
Source: GTRD 20.06 (part 1 of 2)
Method: at least one ChIP-seq meta-cluster of the factor in the promoter, -1000 to +100 bp from the transcription start site

Bound genes (4434):
RPL31P64 RPL7AP35 PLEKHA1 PLXNC1 GNL1 MYH9 ENSG00000242735 POGLUT3 CABIN1 SLC25A21 CMTM4 BUD23 NBEAL1 CASS4 P3H4 RMDN1 ENSG00000230313 ZNF143 DRG1 RPS5P5 CNN3 LRP1B RPL7AP74 GPX4 ADCY1
ZNF791 TMPO-AS1 LINC01611 PPM1K ENSG00000233246 MRAS CDC37 PNN ENSG00000267506 DEK BAG3 TRIM35 PRKAR2B TXNDC17 PNPLA7 SLC15A2 LINC02285 BTF3L4 GSTCD AC009097.3 KAT7 SPTLC1 NCAM1-AS2 CTSS RNU5A-1
SRSF10 FAR2-AS1 LOC124900275 NMRK1 DHX8 CEBPB-AS1 ENSG00000229666 STRA6 IGHV3-7 HLA-DMB PRKCE ZFR VEPH1 TXLNA PKNOX1 ZNF143-AS1 RNF139-DT PDXP NDUFAF4 REST IFT25 TPP1 RFT1 AL137060.3 CFAP20
PHLDA1-AS1 AC117394.2 REN NUP93-DT MARK2P7 FPR1 NCF2 KLF10 AL023806.1 CCDC6 SPAG1 TNFSF9 MYO1B ENSG00000279075 LAMP3 CRY2 PEX5 ROR1-AS1 OPA1 AC007950.2 FOXE1 LONRF3 KLHL29 BX284668.6 SNHG11
EPRS1 MNT ZNF550 HLA-DQB1 NELFB ENSG00000245750 LINC01117 USP36 ADAR LRP5 AL132857.1 LINC02241 TMEM254 MRPL54 CFL2 AC011450.1 ANK3 SAMD5 BRPF3 SASS6 RRS1 C11orf52 ARRDC3-AS1 NF1 EGR1
RAB14 ENSG00000277108 SNORD87 ENSG00000141858 EIF3E CAMTA1 AC254629.1 RASGEF1C AK4 HERC3 SLC7A2 ZNF433-AS1 RCCD1 RPGRIP1 NEK2-DT SYNGAP1 SNORA37 RAB3IP MRTFA NCOA2 SUMO2 IAH1 MLXIP DPP3 TEN1
CD248 LOC105369728 MEIS1 B4GALT1 ENSG00000255139 SCAMP1-AS1 CD226 NFYB ZNF503-AS2 DPH1 TTC21B RPL35AP VIPAS39 ZNF398 TENT5A AL109976.1 DGLUCY AC016738.1 ENSG00000283147 UVSSA HSPD1 LOC105371773 MCCC2 SF3A2 MKKS
GPANK1 HPS4 INTS9 FER1L4 CLEC14A GNRH1 DCLRE1C SPON2 ADSL FDPS MAK16 CEBPZOS ENSG00000230955 ZNF670-ZNF695 NAA20 GTF3A HSPE1 VRK1 NOC3L TYK2 ING2 EHD2 LOC124903372 PSMB5 LAMC1
SCN2A SARNP TRAJ35 DPEP2 TMEM201 ZNF431 ZNF787 RNU6-924P DNM2 ESF1 KAT6B DHRS9 BEND3 EPHA1 ENSG00000257878 AC092807.3 LINC00940 SUPV3L1 APIP LIMA1 CEP72 ENSG00000279977 EMSY-DT ZNF730 STIP1
ZNF775 SIN3B LOC646548 SH3PXD2A FUNDC2 MSI2 CC2D2B RAN COL25A1-DT PPP6R1 NCKAP1L NCKAP1 DPAGT1 PAQR9-AS1 MECP2 CARS2 DHTKD1 ENSG00000228350 ACAD10 FOXN3 ANK1 ENSG00000149557 LEF1 FAAH ELP5
RPL27P10 MCAM KRABD2 OR9M1P HMGB1 CIZ1 ANO6 ASB11 NYAP1 MZB1 LTBR AC025031.4 PELI2 VSTM2B HOMER2 CPLANE2 SNORA84 TGFB1 SEC1P LINC00587 AC091965.1 PALM UBA6-DT PCDH10 GNAI1
GBA1LP PCDHGC3 FIRRE AC068672.1 PPM1J STPG1 ENSG00000266282 SP9 SGMS1 SURF2 KCNJ5-AS1 AP2B1 ENSG00000248996 CXCL14 NRBP1 C6 SPTBN4 PSMD9 AC002550.1 KCTD20 SGIP1 UBAC2 CEBPZ ARHGEF6 C2CD2
ENSG00000133961 RNU1-2 NCLN MTARC2 LOC105370103 PYCR3 ENSG00000253257 MSANTD3 ZNF12 CDK5RAP3 PPT2 LINC01780 CCL3 ENSG00000255507 WDR11 BDH1 ENSG00000237054 NOL3 ENSG00000269514 LOC101927588 ZYG11A ENSG00000246316 ENSG00000258655 HAPSTR1 AC138028.3
ATP6V1G2 SIVA1 CEP250 LZIC MBNL1 HMGCS1 DICER1 PITPNM2 BICDL1 SSBP2 E4F1 ING3 ENSG00000245904 ZNF33B PPCDC HLA-H ADGRV1 EIF4ENIF1 ATXN7L2 AL357033.3 TADA3 ENSG00000263682 C2CD5 CRELD1 RGS1
ENSG00000246250 TALDO1 SACK1G AC003092.1 MIR155HG ANKHD1 SMARCA2 RIBC1 APELA F8 SCAMP4 ELK4 CEP70 VSIG10 STUB1-DT ENSG00000283201 KANK1 AHSA1 MIR609 SPRYD7 LOC100507336 MTO1 NGDN AC018653.1 CDKL1
WBP1 AC091979.2 NOP14 CPLX2 LOC100419293 CCNL1 LINC00528 ZNF821 IRF2BP2 CAPN8 FOXO3 CACNA2D4 C15orf40 ARL2-SNX15 ACACB HLF ARPP21 IP6K1 SLC25A42 USP6NL EOLA1 APOL6 AC007314.1 EHD4 TBCD
TNIP1 FAM111B SULT1C2 ZFP62 AC022784.6 CHCHD4P5 ADSS2 FAF1 ANTXR2 CMTR2 TUT1 CAPG ENSG00000278041 SMAD2 FAM204A CAMK2N2 RNVU1-6 C8orf44 MTFR1L MIR6801 GPR141 MANEALP1 ENSG00000218180 NUDT9 LINC02683
AC124283.1 CEP290 TMEM43 DIRC3 R3HCC1 SET CLSPN LINC02642 UTP18 BAX PPOX LGALS8-AS1 PPTC7 ENSG00000279164 FUZ ENSG00000267321 ATP8B2 KRT42P CABLES1 AC015795.1 MED13L RGS3 CABP1 ENSG00000214244 ZFX-AS1
PTRH2 POC1B-GALNT4 AC025370.1 ENSG00000259953 ATL3 LOC100131496 ENSG00000278013 FLT4 MMS19 RDH13 MALAT1 ANKRD36BP2 AC011498.1 FLAD1 SATB1 TBL1XR1 RPS7 BRSK2 UBALD2 CLVS1 AC073257.2 DCLRE1A TBP PARAIL RNASEH1P1
CASK CMTM3 ENSG00000234142 AFG2A H3C1 TRBV10-3 IL17B ZSCAN32 ZNF704 FAM81A DTX4 FAN1 ZNF384 TRBJ2-6 RPS15 LINC02112 AC135279.4 CSTPP1 STON2 TXNDC12 ENSG00000280893 LINC02593 RNU1-19P DCUN1D2 SCAT8
KARS1P1 ENSG00000224916 HILPDA ZKSCAN2 TAMM41 SETD3 AC021422.1 ZMYND12 MANF ODC1 METTL3 IL21R DNAJC19 GPRC5C YBX1P7 VPS37D ATP2A1-AS1 AL160290.1 TUFM AC093206.1 YPEL3-DT NXNL2 SIGLEC15 HOOK3 LRP3
CMTM5 LINC01359 NCBP1 ZNF670 ZNF32 ARID4A CCN6 CYP1B1 CHCHD4 YARS1 ZNF675 PCDH18 TRAJ59 ZFP69 ZNF700 WDR11-DT SHF AP005329.3 NDUFB3 MYL11 LOC124906551 MIR3651 NFE2L1 AMZ2 ENSG00000265428
INO80C ANKRD11-AS2 ENSG00000283138 ZNF451 FRG1-DT NRSN2 H2BC4 AC004542.1 MIDEAS CDK14 RSBN1 P2RY11 PRSS27 KRABD3 NKILA DTYMK MYL12-AS1 WFDC9 LINC02139 ENSG00000256100 RN7SKP17 CCDC77 FTSJ1 LINC02980 WDR70
SEMA4A SLC35E4 HIBADH DNAJB5 AL161645.1 DUSP19 NCK1-DT HNRNPF LPCAT1 ASXL1 RHEBL1 PIAS2 SALL1 A2M ZYX CD101 OLFM2 ENSG00000249599 ENSG00000230122 LPIN3 AC091180.5 DOCK2 ENSG00000255144 EBLN3P AC097372.2
LIG1 TMC1 GAB1 ENSG00000257896 HDAC11-AS1 AC079305.1 TASP1 S100PBP SNORA78 KAT14 SCAF8 MINCR AL590787.1 XKR9 NDUFA2 AC009088.1 METTL6 PI4KA ENSG00000204055 SRGN MIR3678 GRAMD1B MYO18A MOB3A CTBP2
LYSMD1 AL359710.1 MTCO3P12 FGF1 PRPF40B GPC2 VPS13B-DT BAIAP3 SMURF1 CCDC30 IGLL1 LRRK2 FBXO42 TTLL7 PRPF8 SLC35A1 TMEM185B EEF1A1P23 NEDD9 AL109945.1 FNTB TXNRD1 ZNF101 FAM151B-DT SLC16A10
H6PD DNAI3 AC007036.3 HYAL2 ENSG00000237352 TIMM29 FAM133B CIBAR1-DT ZNRF3 ENSG00000267239 RAB30 NOTUM ANKRD24 XPO1 OSBPL7 LGI1 MIER2 CSK MTA3 HNRNPL ENSG00000225885 CLN8 CDC42SE2 RNU5E-6P RN7SL646P
PHB2 SH3YL1 ENSG00000224897 MEFV ARHGEF7 UBE2N AC112907.1 TDRD7 NFATC4 NHSL1 CADM4 PLXND1 ENSG00000275613 ENSG00000279673 EPM2AIP1 PXT1 MANBA ENSG00000230098 TYW1 CNRIP1 TBCB EPHX3 TKFC NEMP2-DT AP001160.3
ANXA2R CYB5B RPL22 PNKP ENSG00000280155 TRMT1 VSIR AC091062.1 RPS16P6 MIR4435-2HG ENSG00000263020 BOP1 MBP MMEL1-AS1 LOC100288637 CDON SDSL MIR615 GLIS3 ENSG00000231711 NSUN6 MYC DET1 AP000769.2 TRAJ48
WASF1P1 ENSG00000213089 SP5 PPT2-EGFL8 KLHDC9 CNOT7 IGF1R KIAA0319 SSBP3 ZNF292 PAPOLA SKP2 NFE2L2 NEAT1 ZNF343 ENSG00000270739 SCN4B RPS17P6 ELP3 MIR301B ENSG00000257830 ERV3-1 ZNF577 DNAJC5 DBF4
TMEM184B JUND MIR3661 ENSG00000233058 Z82185.1 CELF6 ARF5 FLT3 ZDHHC4 COPS3 DNAH2 STX1A RGCC FNDC3A ZNF503 FAM151B ENSG00000270299 ITPK1 SSH2 CIPC PRRT2 CCDC80 ENSG00000267179 GNA15-DT MYO1C
COL13A1 RFFL GORAB-AS1 PHC2 AP3M2 DEAF1 ACTR10 HHEX LOC124900256 SGO1 ZNF837 CCNY ENSG00000163156 NFX1 ENSG00000225302 ENSG00000271849 SLC4A11 RAB7A TAF1C KDM2A FLNA APBB2 RNU6-481P EHD1 C9orf72
SEMA6A RPS20P20 CCDC102B GOLGA8A GUK1 NCAM1 LINC01562 ERC1 ZNF490 ENSG00000280440 LINC00463 SEL1L2 PLEKHA8P1 ZNF136 THAP1 PAQR5-DT NSMCE4A TLK1 SCRG1 ENSG00000227589 STEAP1 AL355075.3 ENSG00000262140 COPB2-DT HNRNPR
LOC105372480 CSMD1 LINC01506 SBF1 MX2 SIDT2 SAMD11 ENSG00000226149 TBC1D19 ZNF195 ZNF833P ENSG00000231188 TMBIM6 C10orf95-AS1 PRDM10-DT TP53 CD99 EIF6 SUSD1 TNF SLC6A6 ZNF709 TOP1MT RAB11B IRF2BPL
AC123595.2 AL136181.1 ZNF609 NAE1 MIR3621 TUBB ENSG00000238018 NNMT SLC35F2 AC008555.1 GEMIN6 ARID1B ENSG00000255513 ENSG00000260861 POLR2F-AS1 MCRIP2 MORC3 HOXB9 AC008735.1 LINC02098 FCHO2 NUS1 PVT1 TMEM181 C7
EI24 BBS10 TECR USP16 ENSG00000257275 ENSG00000261595 TNFRSF17 ENSG00000254732 PNISR ABCC4 SETD5 CACHD1 PSMA3-AS1 NOXA1 NUFIP1 ENSG00000169093 RSAD1 MGRN1 MYL12B RAPH1 COX8A NMT1 PRSS12 SLC17A6 ACP1
SETDB2 FGFR3 NPHP1 MAN2A1 SPART GPR132 RN7SL443P CCND3 SFRP5 RNA5SP60 MCMBP KCTD15 PMF1-BGLAP MT-TE TCIRG1 EARS2 ENSG00000263045 RTN4RL1-AS1 RDH10 ZNF337 YWHAH CORO7 DERL3 LENG8-AS1 TRAPPC12
CAB39 POLI SFR1 BX323046.1 AC127002.2 PIGS IRF8 ENSG00000241456 TOE1 CCDC117 BOD1 P2RY8 WDR12 C17orf75 AC108463.2 MFSD12 ACAP3 CCR5 AP001107.5 ENSG00000221514 ADRA2C PRR14 MED4 RPS17 CD63
EME2 MIR4284 ZER1 SULF2 ENSG00000277755 AARSD1 AP005264.4 TNKS2-DT GDF9 SPSB3 MOGS AIDAP2 SLC1A4 CSNK2B TMCC1-DT DYRK1A AC005486.1 CARD8 NRDE2 LIN7B ENSG00000261496 RAD52 ARHGAP5 CFAP97 SMAGP
SNHG29 ENSG00000105793 TRMT44 TTC28-AS1 KATNB1 RABL3 UBXN11 ENSG00000273184 MHENCR STAG1-DT SP2 PLEKHH1 MYO5A OR10V2P MAP3K5-AS1 SNORA17A SUN1 HS6ST2 EOLA1-DT PAN3 LYPLA2 LINC01734 ENSG00000258256 DCLK2 ETV6
AC008738.1 AL049836.1 LDHA PACC1 CCDC3 ADGRE2 ENSG00000251011 RPS19BP1 SELENOW KCTD18 BCS1L MELTF TNRC18 PAX9 ARSL PEMT NKG7 HDAC3 AC093249.2 ENSG00000214264 AC090229.1 TWSG1-DT RPL7AP10 ENSG00000224358 CSNK1A1
AP5M1 ANKHD1-EIF4EBP3 MXI1 AC092354.1 ARHGEF11 INSR ZNF76 TLE2 ENSG00000244717 MPHOSPH9 SLC3A2 CROCCP2 FCMR RPS15AP1 MIR4296 CNOT1 ARAP2-AS1 RNU6-1039P PTCD2 ZCCHC14 TGIF2-RAB5IF NMNAT1 DUSP4 ARHGAP42 ENSG00000253669
PCAT5 FGD2 MAP2K3 RPL37P12 SELPLG RNA5SP283 SNRNP70 ENSG00000198211 SYT14 NHLRC2 FSIP2 NCK1 ZNF383 RNF20 NOCT OR4D10 EEF2K LMAN1L RN7SL692P ST3GAL5 BEGAIN LOC105375826 RNPC3 LOC101928782 GORASP2
SLC1A1 ZNF22-AS1 ENSG00000212541 CIRBP AL021878.2 SFSWAP LRRC42 RGR MET UBXN2A LUC7L2 ZNF783 MYO1D COL9A2 IGLV1-36 PABPC4 ENSG00000261239 FRMD1 STAC RHOF MFSD2B TRBJ2-2P TMEM223 AGAP1 FANCA
FAM107B METRN DGCR8 ENSG00000253954 ACOX1 GOLPH3L HNRNPC KMT5B DOCK5 LINC01504 KMT2D ZSCAN16-AS1 FAM13A TMEM243 SLC25A23 MYOM3 ENSG00000214189 ZNF253 IQCH-AS1 ENSG00000267375 LINC01215 RAB31 KAZN AL512791.1 PPP1R7
ENSG00000279320 PPP2R5A AC002310.2 HSPE1-MOB4 PPARA SERTAD4 GNB2 PPP3R1 CYC1 PHF12 AKAP3 RNA5SP448 SKIL NR2C1 ASF1A SERPINE3 KLHL26 RPS29 VSTM2B-DT SH3TC2 RPS2P37 ENSG00000256950 SKAP2 PIK3R4 POLDIP3
ENSG00000258082 RASA3 ZNF92 CAMKMT TCTA PAFAH2 NAB1 CEP89 RNVU1-14 EMC4 MAP3K14 LY6G5C OR52J2P CEP164P1 MIS18BP1 MDH1B MAT2A SLC9D1 ENSG00000228065 MATR3 PTPN6 LOC283683 TOMM40 UNC13A CNDP2
ITGAL MBNL1-AS1 ENSG00000249069 AL117341.1 CEP162 SSR1 ZNF91 RNASE4 PPP2R5E AL512625.2 PATL1-DT LOC105373974 ENSG00000214035 LMBR1L ZNF823 HDAC7 NPAS1 AL390816.1 ENSG00000139323 HMG20A ECPAS MAML1 XKR6 ADGRL2 ENSG00000249372
SH2B2 ST6GALNAC2 MIR4674 UACA ENSG00000280050 JMJD1C ULBP2 TRIP6 PARP8 NDUFV1-DT MRPS31 CEP128 ENSG00000281273 AC027808.2 ARHGDIB UQCC4 OIP5-AS1 CDKN1C CCNB1IP1 PCNX4-DT FLVCR1 PRR11 CELSR3 RPS18 ENSG00000234721
STAG1 ENSG00000259164 TMEM126B IDO1 OGFOD2 ANKRD36 ECE1 BDP1 ENSG00000197099 CD8A ZFYVE26 EPB41L1 CRLF2 PNMA2 FLJ33534 PARP15 ENSG00000234062 ZNF630 SMG6 AC112503.1 DYNLL1 INPP5D RPN1 AC092279.1 ENSG00000202360
BAALC BCKDHA ENSG00000234044 ENSG00000224157 WWOX ART5 RFC4 SLC25A18 CRYZL1 ENSG00000188002 MKLN1-AS RAB39A NDP PLS1P1 LRRC56 XXYLT1 ENSG00000259664 ENSG00000279539 AP001062.2 KIF23 SH2D6 DNAJC28 POU2AF1 AP3S1 PCDH8
NEURL4 LOC124904642 AC100791.3 SYT8 DCAF15 PALM2 ENSG00000271350 CEP295 AL355497.2 PTPRN2 BNC2 ZNF532 ENSG00000282988 VGLL3 ABCA13 BMI1 SMPD4 ENSG00000268790 AEBP2 MAPK10 HYDIN ENSG00000279157 SRSF7 SHQ1 EXOSC8
ADCY9 MEMO1 RGS5 ZMYND11 EXOSC4 GDF5 RPL7 LINC01163 POU2F1 PHLDA1 RNF144A MIR5194 ACAD8 LARP1B PLAAT3 FBN1-DT RANGAP1 MEGF10 SMYD2 GPR107 MTSS2 MAP2K5-DT LOC124905013 SHKBP1 AP001180.2
TIPARP GTF3C2 ATP5MGP7 IPO4 ENSG00000257125 NCBP3 NRXN3 SLC20A2 LOC105372703 ZNF480 MCRS1 ENSG00000245526 AL138966.2 IGHMBP2 SH3BP2 RPS2P36 CLSTN1 SLC25A40 RAB37 RITA1 CAB39L ENSG00000256725 PLA2G4E-AS1 TNPO2 CREBBP
TMEM231 FSD2 AL451085.1 MAST1 LINC00921 PPP4R3A SRP54 MUC12-AS1 CHMP7 ENSG00000235354 LTBP3 TFEB TGFBR3L PPP2CA TRBV20-1 ADK ARHGAP1 LINC01990 HNRNPLL MGST2 AF127936.1 HAT1 ENSG00000256810 AC110285.5 AL031985.3
ENSG00000279044 UQCRFS1-DT MPC1L ZNF767P EMG1-1 CAST SNX12 OR8Q1P PWWP2A VPREB1 COMMD9 RNU5D-1 MDC1 DDB1 ENSG00000269243 DMAP1 PPP1R3B DMC1 COA4 DENND3-AS1 MAP3K7CL ENSG00000270954 MOCS3 PSMC2 DLGAP4
CYS1 CCDC86 RNU6-82P DUSP6 AC090409.1 ADRA2B FAM53B GGH PHLPP1 WHAMM DUS3L CCL17 RN7SL1 PLD6 TRIB2 LOC102723834 KLF16 ENSG00000257355 ENSG00000259424 AC124067.2 HPS3 CEP19 FAAP24 ENSG00000260806 ENSG00000279821
LOXL2 SLC25A45 CXCL12 ARHGEF12 AIFM1 ENSG00000260371 SRRM1 CWC25 OIP5 GSG1L SMG9 BUB1 SRSF11 AGRN LINC01124 WIPF1 MRPL3 MT-TL1 ENSG00000235790 RRP7A PSTPIP1 ZNF17 ENSG00000267282 FEM1A AC095057.2
MAP4K3-DT ZNF736 MT-TF TTC7A PDE4A OR6P1 ZNF518A SCYL3 CTTNBP2 ASF1B PMEL SLC9A3-OT1 ENSG00000229647 ENSG00000267174 TUBA1B ENSG00000258380 RHOT1 TRMT10C ALKBH3 GSR DHDDS SPATA13-AS1 ENSG00000215878 HSP90B1 ALKAL2
KLF11 PTCH1 KCTD1 ATP13A3 AUP1 ENSG00000251301 RNU6-92P NRIP1 ARHGEF37 RPS27A P2RY6 LOC105377543 DRC3 METTL8 CNOT3 RUSC1 RASSF3-AS1 EMC1 BLTP3A CLASP1 DOK3 ENTPD1-AS1 ABCB7 MRPS7 LINC02361
ATP6V0D1 CDCA4 CITED2 PPP1R9B TMEM38A CDK5R2 TBC1D16 GCLC GDI2 RN7SKP154 SIPA1L2 DOCK6 EPHA1-AS1 SAT2 ENSG00000230290 EHMT1 PSAP AL008721.1 PLA2G5 DNAL4 ENSG00000280139 SP110 FAM20C AL136172.1 FBXO36
TGIF2 ZSCAN31 AMBRA1 H2AC7 AURKA ABCA7 AL035458.2 ARRDC3 AC113398.2 RPL13AP25 RPL15P20 MTFR2 NACC2 FAAP100 ENSG00000250727 TXNRD3NB-1 APBA3 HMGB3P27 RNU7-1 TESK2 POT1 SLC7A7 PAX6 LOC124902860 LOC124901355
ZNF394 SEPTIN6 ZNF738 DEPDC7 AC022182.1 LAPTM4A SYNPO2L-AS1 HS3ST5 ENSG00000253677 ENSG00000230091 TM9SF4 ENSG00000258017 AC009126.1 AL359880.1 TNS1 NUDT2 AL513523.4 TRDMT1 RALYL PPP6R3 DNAJB2 U62631.1 USP7 SMAD1 FRMD4A
VAT1 ZNF254 AC108752.1 PHACTR4 PPP1R15A ATP6V1D ARMC6 AK5 AL137856.1 AC027682.4 RABGAP1 DIABLO TPRA1 PPP3CC MAFK COL14A1 INTS3 ARID5A EHHADH RAB4B GALNT4 ENSG00000226864 SLC25A6 GAD1 TLL2
RNU6-1213P C12orf76 AC109471.1 NDUFV3 IGLJ7 ARHGAP33 LOC105375924 KATNAL2 PUSL1 SCTR SYK PPARGC1A AL161937.1 PLD1 SDC2 MT-RNR1 TIGD2 TLX2 HOXC9 PLD3 ENSG00000283515 PDP1 ENSG00000224341 KDM3A ZNF573
RNU7-196P CRTAP RPL15 AUTS2 TJP1 AC124067.1 AL359915.1 UVRAG POU2F2 TMPRSS15 MTMR14 ZNF579 RPL30 AKTIP MT-CYB AC002456.1 AC084036.1 MIR3132 ALDH1A2 CDH20 AC026726.1 LINC01013 ENSG00000225205 KBTBD13 ETV3
OGA ARHGAP26 ATP2A1 LARS1 NUSAP1 RHBDD1 SLA UBA6 AP006219.1 EXOC7 NUFIP2 LINC01426 H4C2 TMEM248 FBRS PANK4 ENSG00000253853 ZNF263 FGFRL1 TMEM154 ATP6V0A1 UBA1 MARCHF4 THAP3 ENSG00000244061
TMED1 PGBD2 CENPK L2HGDH AL669970.2 PMP22 TMBIM4 ENSG00000249378 CBFB ENSG00000231071 ENSG00000257839 TMEM164 ZNF674 AP3D1 WDCP CFLAR-AS1 QKI SIRT7 UBR7 IFT88 RSF1 NET1 ELOC IK ASH2L
KLHDC2 SETMAR SNUPN LOC101928881 SLC44A1 ZNF100 KIF25 TMEM94 ZNF799 PCBP3 AC027243.2 GNAS FOXK2 ECI2-DT P3H3 ENSG00000255254 MYOM2 FIBP RPL35AP26 WNT10B SCG5 ZMIZ1-AS1 LMLN BLOC1S6 PDE7A
GNB1 ENSG00000230204 TICAM2 ENSG00000272980 PRKACA LINC01679 COPZ1 FAM174C RNF126 HPCA MIR3681HG GNB5 DDX49 WNT5A MEAK7 RANBP2 JARID2 ENSG00000269107 LINC01972 CD34 TYRO3 RIC8B CR559946.2 TSPOAP1 DHRS12
ENSG00000253755 NAIF1 ZNF721 MRPL44 COA7 FAABTP NOP10 MITD1 ATXN10 NUCB2 FAM114A2 ZNF354A ARHGEF16 NDRG2 PARP10 ENSG00000204584 LONRF1 CLEC16A ADGRG6 CYP2E1 HLA-DMA PRDM8-AS1 ATF7IP NLK AL355297.2
ENSG00000262810 MBD3 PAPPA ACSBG1 HNRNPU ENSG00000255838 RAB11B-AS1 CUEDC1 KLHL14 PRMT7 CHMP3 RPP38-DT CCDC88A HOXB8 RNF6 FAM228B PELATON GGA1 TRIP4 SLC6A2 THNSL2 ACTG1 RBM5 VPS13D ALG8
ZNF605 PDZD8 SPAG17 DRC9 RSPH3 ZNF362 ABCB8 RAD51AP1 GALE GSPT1 ATP11B LBR GMFG MYOCOS UBXN10-AS1 INTU PPFIA2 ZNF252P-AS1 ZNF223 ZNF281 DCAF17 AL591848.3 AK2 UBE2R2-AS1 AC080078.1
UCKL1 N4BP2L1 CLEC2D AC005332.4 FOXP4-AS1 ENSG00000234350 CCM2L ELSPBP1 CBLL1 CHD5 LOC105374971 ENSG00000272916 AC020922.4 PEF1 MIR1245B ENSG00000271576 ARSA ENSG00000226580 SCFD2 ATG9A ABHD18 KBTBD4 IL7R LINC00327 STAMBP
PRRT1 ISM2 XPOT ZBTB42 ZNF408 TNFRSF14 TMBIM1 ENSG00000268804 PLIN3 TBC1D13 CIC HLTF WASF1 FAM222B GAPT POLQ TANC1 RPL32P3 EYA2 TUBB6 SIRT6 TMEM170B AL034347.1 KCNH3 TICRR
MOV10L1 AC118345.1 PLGRKT ENSG00000251317 ZNF66 ENSG00000213236 HYCC2 WNT1 CD81 TTC38 PLXDC1 FPGS EVL CORO7-PAM16 HNRNPM RARB ANXA4 INSIG1-DT RNASE6 ATP2B1 EIF4E1B HNRNPUL1 ARL1 DBIL5P MIR6771
ENSG00000236939 CPM RPGRIP1L FAP RIOK2 POLR3D TRAF3IP3 ENSG00000248127 HMGB3P31 HDDC3 TBPL1 TSTD2 ENSG00000257808 AC127024.2 ZC3H6 CRYBB2P1 SMG1P3 MIR638 ATE1 SPRY1 ST13 MPG FOXJ3 CPEB2-DT SH2D3C
ENSG00000280959 NDUFS3 EDC4 ENSG00000260565 INO80 ENSG00000266296 PLEKHA8 MAF CFAP299 ZNF560 GADD45B SP3 KIF9 CLECL1P MMADHC EIF4A3 AC093152.1 NSUN4 PPDPF DDX51 JADE2 RFC3 STIM1 NDUFV2 GPATCH4
ZNF232 ZNF320 FRG1 LINC02983 HAL MCC SCAT1 ZNF548 ATP2A2 MRTO4 SCML4 RNU6-239P THADA OSTM1 PDHX PPM1F PRICKLE4 TAF1B LINC02325 SLC2A11 ZNF622 AC026471.1 CERCAM SPRED2 SBF2
CRTC2 MTCH2 MBTD1 HSPA9 NBDY ADD2 OTUD3 RPL24 AC009041.4 CIROZ MR1 TLR7 OSBPL3 AC083843.2 TSPOAP1-AS1 IL1R1 VLDLR-AS1 RPL31 INTS4 ENSG00000222604 PLEKHG6 ENSG00000281760 RPLP2P4 AC093010.2 ARRB2
SLC29A2 TOM1L2 LENG9 C12orf42-AS1 ENSG00000260927 CENPA KLHL5 PFDN6 CFLAR ENSG00000150526 VTRNA1-1 GRK4 DENND2B RPS11 MZT2B CNBP TAF6L RNA5SP331 KIAA1191 AC015961.1 GUSBP1 C1orf159 ENSG00000267581 KCTD10 Z83851.2
WDR55 SIRT4 RBP1 COX7A2L ENSG00000279286 GARIN1B IFT74 NPY5R ENSG00000063587 SLC35B1 DGUOK DIAPH1 HAVCR2 MED25 CHRM2 BCAR3 LTN1 SLC2A6 MIR22HG CRISPLD2 MAFA MAN1C1 CIMIP5 NARF P2RY14
TACR2 EPN2-AS1 MCM2 PISD PMPCA WNT10A ATP5MF-PTCD1 ENSG00000250654 PSMD8 GRINA PCLAF ITGB1 SGK3 MT-ND1 PSKH2 IVNS1ABP LOC101927018 SCRT2 GPALPP1 ORMDL2 NCAPD2 PAQR9 UBE2Q1 CDK19 AC110058.1
SVIL AL391863.2 DPP9 RAX AL356488.2 FMN1 SLC2A1 MTRES1 MEF2C TRAJ34 RRM2 RAD51C STOML2 KDELR2 ENSG00000262691 FAM111A GATA2 PDLIM1P2 INTS10 SEC14L1 NSMAF AL118558.3 METTL18 ZBTB7C PDXP-DT
DCAF4 LAS1L ENSG00000230731 MIR320A GNAL CTDSPL CLK3 ENSG00000280140 AKAP19 AC079313.2 GMPR MIR5188 HOXC-AS1 NIBAN3 ENSG00000249259 UBA7 SUCNR1 KLRK1 ICE1 TERT ADAM10 CRACDL CYBA EXTL1 RPTOR
ENSG00000262352 ABCA17P VSTM4 GRK6 RN7SKP196 DTNBP1 TMEM102 PDE6B RPL19 LYPLAL1-DT ADAT3 CT83 IFRD1 CARD8-AS1 ZSCAN25 ZNF287 CYP1B1-AS1 B3GALNT2 GUSB TTC41P MMP25 CD151 MIR6499 NECTIN2 AC092468.1
MIR4437 SRP9 DNAJB5-DT LINC01116 TMEM91 CDC20P1 PMPCB CIAO2A TMEM267 PCYT1A ZNF439 EGR2 ENSG00000279306 ZNF142 ASS1 DHODH TLCD3B LINC02453 CDKN2C ANPEP RANGRF AKIRIN1 NOTCH1 SLC12A8 ACYP2
CYB5D1 SNORD118 HOXA6 ENSG00000255326 AEBP1 ENSG00000249249 LINC01585 ELAVL4 ENSG00000176700 FYTTD1 HIPK1 AC011518.1 PTDSS2 WBP11 CCDC25 TRAPPC10 LOC124904151 N4BP2L2 TNRC6B MYO9B ADAM15 ATXN7 RXRG COPA FBF1
LOC102723324 TMEM68 ZFP82 SEMA5B AP000786.1 ZNF487 SH3BP1 ENSG00000244301 GHDC ZNF276 ENSG00000269038 TSHZ1 MYH2 MIR7850 PRPF6 SOX1 AHCY NEK9 CKLF QTGAL BMERB1 ENSG00000259709 NPDC1 ENSG00000257725 EYS
